Phenotype: subintestinal venous plexus
Species: Danio rerio
Database: ZFIN single-gene phenotypes, by affected structure or process
Description: Non stereotyped venous plexus derived from specialised angioblast that originate in the floor of the posterior cardinal vein.  Emerges from the duct of Cuvier at 2dpf as a reticular structure that spreads bilaterally over the surface of the yolk and gut.
Identifier: ZFA:0005934
Synonyms: subintestinal plexus
Parent terms: is a vascular plexus
Child terms with annotated genes: interconnecting vessels (3)
Aspect: zebrafish anatomy

Genes whose perturbation gives this phenotype (10):
- flt1 (fms related receptor tyrosine kinase 1): (morphology) y1Tg + MO1-flt1 ZDB-PUB-151104-9; (morphology) y1Tg + MO5-flt1 ZDB-PUB-151104-9
- apobb.1 (apolipoprotein Bb, tandem duplicate 1): (has extra parts of type subintestinal venous plexus angiogenic sprout) apobb.1<wz25/wz25>; y1Tg ZDB-PUB-210709-9; (sprouting angiogenesis increased occurrence) apobb.1<wz25/wz25>; y1Tg ZDB-PUB-210709-9
- hoxd4a (homeobox D4a): (malformed) WT + MO1-hoxd4a ZDB-PUB-200422-148
- plcg1 (phospholipase C, gamma 1): (lacks parts or has fewer parts of type interconnecting vessels) plcg1<y10/y10>; y1Tg ZDB-PUB-151104-9
- apoba (apolipoprotein Ba): (sprouting angiogenesis increased occurrence) apoba<wz26/wz26>; y1Tg ZDB-PUB-210709-9; (Notch signaling pathway increased occurrence) apoba<wz26/wz26>; y1Tg ZDB-PUB-210709-9
- tnnt2a (troponin T type 2a (cardiac)): (morphogenesis of a branching structure decreased process quality) sd2Tg/sd2Tg; y1Tg/y1Tg + MO1-tnnt2a ZDB-PUB-210319-22; (spatial pattern) sd2Tg/sd2Tg; y1Tg/y1Tg + MO1-tnnt2a ZDB-PUB-210319-22
- kdrl (kinase insert domain receptor like): (lacks parts or has fewer parts of type interconnecting vessels) kdrl<y17/y17>; y1Tg ZDB-PUB-151104-9
- cds2 (CDP-diacylglycerol synthase (phosphatidate cytidylyltransferase) 2): (absent) cds2<y54/y54>; y1Tg ZDB-PUB-200307-18; (sprouting angiogenesis decreased occurrence) cds2<y54/y54>; y1Tg ZDB-PUB-200307-18
- mttp (microsomal triglyceride transfer protein): (sprouting angiogenesis increased occurrence) mttp<y79/y79>; y1Tg ZDB-PUB-210709-9; (has extra parts of type subintestinal venous plexus angiogenic sprout) mttp<y79/y79>; y1Tg ZDB-PUB-210709-9; (morphology) mttp<y79/y79>; y1Tg ZDB-PUB-151104-9
- slc39a5 (solute carrier family 39 member 5): (sprouting angiogenesis disrupted) y1Tg + MO1-slc39a5 ZDB-PUB-201022-4

Further genes annotated to more specific terms (1):
mettl3
